Organism: Caenorhabditis elegans
Source: Alliance of Genome Resources disease annotations
Evidence codes: IEA electronic annotation

Associated genes (1):
- daf-18 (Phosphatidylinositol 3,4,5-trisphosphate 3-phosphatase and dual-specificity protein phosphatase daf-18): marker via orthology, IEA based on PTEN (Hsa)

Disease: bladder squamous cell carcinoma
A carcinoma of bladder that is manifested in squamous cells of the bladder.
Identifier: DOID:3742
Parent terms: is a squamous cell carcinoma; is a bladder carcinoma
